Organism: Mus musculus
Source: miEAA, miRWalk GO mature

microRNAs (4):
- mmu-mir-100
- mmu-miR-136-5p
- mmu-miR-15a-5p
- mmu-miR-9-5p

microRNA set: GO0016242 negative regulation of macroautophagy
